# cellular response to salt

Organism: Arabidopsis thaliana
Source: Gene Ontology annotations
Aspect: biological process
Evidence codes: IDA direct assay; IEP expression pattern

Any process that results in a change in state or activity of a cell (in terms of movement, secretion, enzyme production, gene expression, etc.) as a result of a salt stimulus.

Genes annotated directly (2):
- ABS2 (AP2/B3-like transcriptional factor family protein): involved in, IDA PMID:40726285
- AT3G45710 (Major facilitator superfamily protein): acts upstream of or within, IEP PMID:28111585

Identifier: GO:1902075
Parent terms: is a cellular response to chemical stimulus; is a response to salt
